Organism: Homo sapiens
Source: Harmonizome dataset GO Biological Process Annotations 2025
Set type: biological process
Association: gene-biological process associations from curated gene annotations
Measurement: association by literature curation

Genes (39):
- ALCAM (activated leukocyte cell adhesion molecule)
- AUTS2 (activator of transcription and developmental regulator AUTS2)
- C9orf72 (C9orf72-SMCR8 complex subunit)
- CDK5 (cyclin dependent kinase 5)
- CDKL3 (cyclin dependent kinase like 3)
- CLSTN3 (calsyntenin 3)
- CPNE1 (copine 1)
- CTNNB1 (catenin beta 1)
- CYFIP1 (cytoplasmic FMR1 interacting protein 1)
- DCLK1 (doublecortin like kinase 1)
- EIF2AK4 (eukaryotic translation initiation factor 2 alpha kinase 4)
- FLRT1 (fibronectin leucine rich transmembrane protein 1)
- FLRT3 (fibronectin leucine rich transmembrane protein 3)
- IMPACT (impact RWD domain protein)
- IQGAP1 (IQ motif containing GTPase activating protein 1)
- LLPH (LLP homolog, long-term synaptic facilitation factor)
- MAP1B (microtubule associated protein 1B)
- NLGN3 (neuroligin 3)
- NRN1 (neuritin 1)
- NRN1L (neuritin 1 like)
- NRP1 (neuropilin 1)
- NRP2 (neuropilin 2)
- PPP3CB (protein phosphatase 3 catalytic subunit beta)
- S100B (S100 calcium binding protein B)
- SEMA3A (semaphorin 3A)
- SEMA3F (semaphorin 3F)
- SEMA5A (semaphorin 5A)
- SEMA5B (semaphorin 5B)
- SH3GL2 (SH3 domain containing GRB2 like 2, endophilin A1)
- SLC39A12 (solute carrier family 39 member 12)
- SLC9A7 (solute carrier family 9 member A7)
- SPAG6 (sperm associated antigen 6)
- SSNA1 (SS nuclear autoantigen 1)
- TMEM108 (transmembrane protein 108)
- TNN (tenascin N)
- TSC22D4 (TSC22 domain family member 4)
- ULK1 (unc-51 like autophagy activating kinase 1)
- ULK2 (unc-51 like autophagy activating kinase 2)
- USP9X (ubiquitin specific peptidase 9 X-linked)

Gene set: neuron projection extension
Long distance growth of a single neuron projection involved in cellular development. A neuron projection is a prolongation or process extending from a nerve cell, e.g. an axon or dendrite. (Gene Ontology, GO_1990138)
Link: http://amigo.geneontology.org/amigo/term/GO:1990138
